# regulation of excitatory synapse pruning

Organism: Bos taurus
Source: Gene Ontology annotations
Aspect: biological process
Evidence codes: IEA electronic annotation

Any process that modulates the frequency, rate or extent of excitatory synapse pruning.

Genes annotated directly (1):
- KCNK13 (potassium two pore domain channel subfamily K member 13): involved in, IEA

Identifier: GO:1905810
Parent terms: is a regulation of synapse pruning
Regulates: regulates excitatory synapse pruning
